Organism: Homo sapiens
Source: miEAA, NPInter mature

microRNAs (1):
- hsa-miR-133a-3p

microRNA set: ABHD11-AS1
